Organism: Arabidopsis thaliana
Source: Gene Ontology annotations
Aspect: molecular function
Evidence codes: IBA biological aspect of ancestor; IEA electronic annotation

Genes annotated directly (3):
- DPA (Transcription factor DP): contributes to, IBA
- DPB (Transcription factor DP): contributes to, IBA
- PUR ALPHA-1 (purin-rich alpha 1): enables, IEA; IBA

Genes annotated directly: enables, IEA (47):
AG, AGL102, AGL104, AGL12, AGL13, AGL14, AGL15, AGL16, AGL17, AGL18, AGL19, AGL20, AGL21, AGL24, AGL28, AGL31, AGL42, AGL44, AGL58, AGL59, AGL6, AGL61, AGL62, AGL64, AGL66,
AGL71, AGL72, AGL79, AGL8, AP1, AP3, AT1G72350, AT4G36590, CAL, FLC, GOA, MAF4, PI, SEP1, SEP2, SEP3, SEP4, SHP1, SHP2, STK, SVP, TT16

Genes annotated directly: enables, IBA (22):
AT1G10585, AT1G10586, AT1G12540, AT1G62975, AT1G71200, AT2G27980, AT2G37520, AT3G53680, AT4G20970, AT4G25400, AT4G25410, AT5G13660, AT5G51780, AT5G51790, AT5G59830, BHLH100, BHLH101, bHLH38, bHLH39, NFXL1, NFXL2, RBR1

Further genes annotated to more specific terms (217):
AT1G61660, TCP8, NF-YB2, DEL1, MYB98, FLP, bHLH071, NF-YB7, RSL2, AT5G38620, AT1G48150, HSFA6A, AGL75, AT3G19500, SRD2, BLH8, RSL4, AGL83, AT1G59920, HSFB2A, HSF A4A, BLH1, AT-HSFB2B, NF-YB6, AGL29,
MYB88, BHLH92, MYB109, BLH2, WRKY75, AT1G06170, MYB110, E2F3, AGL76, SHA, YY1, MYBR1, MAF3, AT1G05710, KNAT1, PHE1, BEL10, AGL97, NF-YC4, AGL56, AGL51, BES1, AT2G14760, AT-HSFA7B, AGL52,
ZAT6, AT4G02880, NF-YC8, KNAT3, BLH7, MYB115, RHD6, NF-YB8, HSFC1, HSFA9, BEL1, AT1G03040, AT3G05860, AT5G43175, HSFA3, AGL65, LRL2, AT5G64980, AT1G59930, MYB2, BLH6, AGL38, LRL3, NF-YC1, AT1G72210,
AGL92, AT1G05805, AT2G41470, AGL96, AGL85, MAF1, MYB100, AGL67, AT-HSFA5, AT1G27660, AGL78, MYB25, AGL80, NF-YB5, DEL3, AGL93, MYB3R2, NF-YC9, NF-YB10, AGL50, AT5G65320, FBH4, NF-YB3, AGL94, AT4G18870,
HSFA8, HSFB3, KNAT6, AGL81, AT5G35120, AT3G61950, MYB3R-5, AMS, AT2G43140, NF-YC6, AT3G29340, AGL86, AGL39, MYB52, AT1G33070, AGL33, SHB, KNAT7, MYB1, RHA1, HSF4, UNE12, RSL1, KNAT5, HSFA7A,
LRL1, RPL, MYB56, AT1G07480, AT2G46810, bZIP23, NF-YB1, HSFB4, AGL105, AT2G31730, KNAT2, AGL48, MYB54, AT1G22490, MYB119, BLH3, AT4G05170, MAF5, BLH4, BZIP24, AGL46, AT2G34820, MYB118, MYB73, AT1G49830,
AGL82, AGL103, HSFA6B, MYB117, MYB64, MYB77, AGL49, NF-YC3, AT3G20640, DEL2, AT4G01460, B70, AGL53, AT1G30670, PC-MYB1, MYB3R-4, HSFA2, E2F1, MYB69, HSF3, ATE2F2, HSF1, bZIP19, AT2G20100, ATH1,
CDF1, MYB70, FBH3, AT1G31050, AGL30, NF-YC2, AGL57, AT4G12750, AGL23, AGL98, HSFA1D, WRKY13, AGL54, AT4G29100, LEC1, AGL55, AGL77, AGL43, HSFA1E, FBH1, AGL36, AT5G27944, NF-YC7, AT4G37435, MYB105,
AT5G27810, MYB4R1, FBH2, AT5G59230, BLH5, STM, AT5G55690, AGL91, KNAT4, AGL90, BLH11, MYB3R-3, NF-YB4, AGL99, AT3G22100, NF-YC5, AT5G26865

GO term: RNA polymerase II transcription regulatory region sequence-specific DNA binding
Binding to a specific sequence of DNA that is part of a regulatory region that controls the transcription of a gene or cistron by RNA polymerase II.
Identifier: GO:0000977
Parent terms: is a transcription cis-regulatory region binding
Child terms with annotated genes: RNA polymerase II cis-regulatory region sequence-specific DNA binding (260); RNA polymerase II core promoter sequence-specific DNA binding (2)
